Gene list: Nafenopin
Species: Homo sapiens
Database: Harmonizome dataset CTD Gene-Chemical Interactions
Description: A racemate comprising equimolar amounts of (R)- and (S)-nafenopin. It is a peroxisome proliferator that is used experimentally to promote liver tumors. It has been used as an hypolipidemic agent. (Chemical Entities of Biological Interest Ontology, CHEBI_7449)
Link: http://ctdbase.org/detail.go?type=chem&acc=D009255
Set type: chemical
Association: gene-chemical associations by manual literature curation
Measurement: association by literature curation

Genes (14):
- ACAA1 (acetyl-CoA acyltransferase 1)
- ACOX1 (acyl-CoA oxidase 1)
- ATP5F1B (ATP synthase F1 subunit beta)
- CAT (catalase)
- CHRM3 (cholinergic receptor muscarinic 3)
- ECH1 (enoyl-CoA hydratase 1)
- EGF (epidermal growth factor)
- ERP29 (endoplasmic reticulum protein 29)
- GSTA3 (glutathione S-transferase alpha 3)
- GSTM2 (glutathione S-transferase mu 2)
- HIBADH (3-hydroxyisobutyrate dehydrogenase)
- P4HB (prolyl 4-hydroxylase subunit beta)
- PPARA (peroxisome proliferator activated receptor alpha)
- VIM (vimentin)
